Organism: Homo sapiens
Source: Harmonizome dataset GeneRIF Biological Term Annotations
Set type: biological term
Association: gene-biological term associations from literature-supported statements describing functions of genes
Measurement: association by literature curation

Genes (15):
MFSD8, CLN5, MMP7, KCTD7, ELAVL1, NUCLEOLIN, ATP13A2, CLN9, HSPA8, TERT, TP53, MMP9, PTP4A3, WRN, RPL26

Gene set: ncl
nucleolin. Nucleolin (NCL), a eukaryotic nucleolar phosphoprotein, is involved in the synthesis and maturation of ribosomes. It is located mainly in dense fibrillar regions of the nucleolus. Human NCL gene consists of 14 exons with 13 introns and spans approximately 11kb. The intron 11 of the NCL gene encodes a small nucleolar RNA, termed U20. [provided by RefSeq, Jul 2008] (NCBI Entrez Gene Database, 4691)
